GO term: quinone biosynthetic process
Species: Schizosaccharomyces pombe
Database: Gene Ontology annotations
Description: The chemical reactions and pathways resulting in the formation of quinone.
Identifier: GO:1901663
Synonyms: quinone anabolism; quinone biosynthesis; quinone formation; quinone synthesis
Parent terms: is a ketone biosynthetic process; is a quinone metabolic process
Child terms with annotated genes: ubiquinone biosynthetic process (14)
Aspect: biological process
Evidence codes: IEA electronic annotation

Genes annotated directly (1):
- dps1 (decaprenyl diphosphate synthase subunit Dps1): involved in, IEA

Further genes annotated to more specific terms (13):
- coq9 (ubiquinone biosynthesis protein Coq9)
- ppt1 (para-hydroxybenzoate--polyprenyltransferase Ppt1)
- etp1 (monooxygenase-ferredoxin fusion protein)
- coq7 (ubiquinone biosynthesis protein Coq7)
- coq6 (monooxygenase Coq6)
- coq12 (NADH-dependent flavin oxidoreductase)
- coq4 (ubiquinone biosynthesis protein Coq4)
- coq3 (hexaprenyldihydroxybenzoate methyltransferase Coq3)
- dlp1 (decaprenyl diphosphate synthase subunit 2 Dlp1)
- arh1 (mitochondrial)
- coq11 (ubiquinone biosynthesis protein Coq11)
- coq8 (protein kinase COQ8)
- coq5 (C-methytransferase)
